catalytic step 2 spliceosome
Bos taurus, Gene Ontology annotations

A spliceosomal complex that contains three snRNPs, including U5, bound to a splicing intermediate in which the first catalytic cleavage of the 5' splice site has occurred. The precise subunit composition differs significantly from that of the catalytic step 1, or activated, spliceosome, and includes many proteins in addition to those found in the associated snRNPs.

Identifier: GO:0071013
Parent terms: is a spliceosomal complex; is a catalytic complex
Child terms with annotated genes: U2-type catalytic step 2 spliceosome (30); U12-type catalytic step 2 spliceosome (21)
Aspect: cellular component
Evidence codes: IBA biological aspect of ancestor; IEA electronic annotation; ISS sequence or structural similarity

Genes annotated directly (4):
- CDC40 (cell division cycle 40): part of, IEA; IBA
- HNRNPA1 (heterogeneous nuclear ribonucleoprotein A1): part of, IEA; IBA
- RBMXL2 (RBMX like 2): part of, ISS
- SF3A2 (splicing factor 3a subunit 2): part of, IEA; IBA

Genes annotated directly: part of, IBA (30):
A0A3Q1LJJ1, A0A3Q1MD54, CWC22, CWC27, DHX16, DHX35, F1N235, G5E5I0, HNRNPA2B1, LOC100848353, LOC107131530, LOC107132556, LOC538435, LOC614922, LOC781499, LOC785761, LSM3, LSM7, PNN, PPIE, PPIL1, PPIL3, PRPF6, RBM44, RBMX2,
SF3B1, SNRPD1, SNRPF, SNRPG, SNRPN

Genes annotated directly: part of, IEA (27):
PPWD1, RALY, EFTUD2, DDX5, ESS2, CDC5L, TFIP11, SNRPB2, CACTIN, HNRNPR, PABPC1, SF3B3, SART1, CRNKL1, RBM22, DDX41, XAB2, HNRNPH1, MTREX, PRPF19, SNRNP200, SYNCRIP, SNW1, HNRNPM, DHX38,
MAGOH, DDX23

Genes annotated directly: part of, IBA; IEA (13):
- AQR (aquarius intron-binding spliceosomal factor)
- CWC15 (CWC15 spliceosome associated protein homolog)
- DHX8 (DEAH-box helicase 8)
- EIF4A3 (eukaryotic translation initiation factor 4A3)
- ISY1 (ISY1 spliceosome associated protein)
- PLRG1 (pleiotropic regulator 1)
- SF3A1 (splicing factor 3a subunit 1)
- SF3B2 (splicing factor 3b subunit 2)
- SNRNP40 (small nuclear ribonucleoprotein U5 subunit 40)
- SNRPB (small nuclear ribonucleoprotein polypeptides B and B1)
- SNRPD2 (small nuclear ribonucleoprotein D2 polypeptide)
- SYF2 (SYF2 pre-mRNA splicing factor)
- ZCCHC8 (zinc finger CCHC-type containing 8)

Further genes annotated to more specific terms (12):
NKAP CASC3 SF3B5 FAM32A SNIP1 ARMC7 GPKOW RBM48 SNRPE SCNM1 BUD13 CRIPT
